Organism: Homo sapiens
Source: miEAA, miRWalk GO mature

microRNAs (27):
- hsa-let-7a-5p
- hsa-miR-1-3p
- hsa-miR-103a-3p
- hsa-miR-128-3p
- hsa-miR-135a-5p
- hsa-miR-138-5p
- hsa-miR-155-5p
- hsa-miR-15b-5p
- hsa-miR-16-5p
- hsa-miR-186-5p
- hsa-miR-192-5p
- hsa-miR-195-5p
- hsa-miR-196a-5p
- hsa-miR-215-5p
- hsa-miR-221-3p
- hsa-miR-23b-5p
- hsa-miR-26b-5p
- hsa-miR-30d-5p
- hsa-miR-331-3p
- hsa-miR-335-5p
- hsa-miR-375-3p
- hsa-miR-504-5p
- hsa-miR-769-3p
- hsa-miR-877-3p
- hsa-miR-92a-3p
- hsa-miR-92b-3p
- hsa-miR-940

microRNA set: GO0008631 induction of apoptosis by oxidative stress
